Organism: Homo sapiens
Source: Gene Ontology annotations (part 2 of 2)
Aspect: molecular function
Evidence codes: EXP inferred from experiment; IBA biological aspect of ancestor; IC inferred by curator; IDA direct assay; IEA electronic annotation; IMP mutant phenotype; IPI physical interaction; ISS sequence or structural similarity; NAS non-traceable author statement; TAS traceable author statement

Genes annotated directly: enables, IEA, continued:
CSNK1G2, RUNX2, KATNA1, GET3, EIF4A1, MYO5C, JAK1, TBK1, SCYL1, KIF28P, SPO11, SYK, KIF21B, CAMK2G, EIF2AK3, QARS1, BMP2K, CAMKK1, TARS3, PMS1, MATK, DDX31, SNRNP200, PRKX, CCT5,
CSNK1A1, CDK9, KARS1, CHD1L, AK3, NEK5, MLH3, ITM2B, SMC2, LARS1, MERTK, ZRANB3, DDX11L8, CDKL3, HSPA9, ATP8B1, ATP6V1B1, MAPKAPK5, CDK4, WARS2, CASK, FIGN, MYH14, DNAH9, PIK3R4,
LIMK1, BBS12, MYH1, AFG2B, DDX50, SMARCA2, CDC7, DNAH17, TRIT1, DCLK3, MCCC1, FIGNL1, HSP90AA4P, MAP3K8, EPHA7, DRC11, MYO5A, KIF1A, EIF4A2, NUAK1, SPEG, ACVR2A, NARS2, STK10, IRAK1,
DNAH10, RIPK3, CDK20, YARS1, MAP3K12, MYO1A, DNAH11, AK8, AFG3L2, SARS1, MYO7B, GUCY2D, PAK3, AURKC, CSNK1A1L, HELQ, ATP13A5, HIPK2, BBS10, DNAH1, MAP2K2, UCK1, PIKFYVE, DYNC2H1, KIF20B,
EPHB3, GRK1, MET, GRK2, ULK3, TTN, SUCLA2, FGR, PHKG1, TEX14, DYRK1A, SRPK3, STK32B, MAPKAPK3, TNIK, JAK3, HSPA1L, FGFR2, TOR2A, GARS1, PSMC1, KIF2C, TOP2A, MARK3, FCSK,
MYH13, RECQL5, LCK, ABCB4, CDK7, AXL, HFM1, PSKH2, CIITA, WEE2, HK2, EIF2AK1, PTK6, KIF26B, MAPK10, DNAH3, LIG1, RET, MAPK4, RIPK2, SMARCAD1, ABCA7, YME1L1, MUSK, ACVR2B,
RPS6KB2, TYK2, CAMK1D, EEF2K, DDX6, PRKCZ, TTF2, IGF1R, FER, CDK5, KIFC2, IFIH1, FIGNL2, DDX5, KIF2A, DHX34, KIF5C, ULK1, ATAD2, HSPA13, ABCA9, KIT, MYLK3, BTAF1, SMC3,
RIGI, CSNK2A3, ATP8A2, MAP2K7, CNNM2, CHUK, DDX60L, CLK3, DHX30, LMTK3, HSPA6, TEK, ABCG4, ROCK1, MAP3K13, NPR2, CDK19, PRKACG, ATAD3B, ATP8B3, STK25, SBK1, CHD4, DHX57, STRADB,
PAK1, DNAJA4, EPHA1, EPHB2, HSPA14, CHD3, SRCAP, MCM2, ERCC2, GRK5, HSPA2, PKMYT1, MAP3K9, ABCA3, GAK, MOS, ALK, MAPK7, CLPB, ATP8B4, KIF2B, HK1, DHX40, PSMC2, ACVR1C,
DDX20, PIM2, MCM9, MCM4, MSH5, ACACB, GUCY2F, MAP2K4, MYH11, MYO1C, DNHD1, MYO7A, ATP13A3, GUCY2C, EARS2, HK3, EPHA5, CCT8, ABCB11, SEPHS2, ATRX, RPS6KL1, MAP3K19, DDX11, KIF5B,
CCT4, ATP11A, KIF19, CHD7, KIF4A, ABCA6, LONP2, PFKFB1, TWNK, CSNK1G3, UCKL1, NPR1, RIMKLB, MYO1G, PASK, MARS1, NTRK3, CDK2, DDX17, RIOK3, CAMK1G, DDX60, PRKD3, PSKH1, MYO10,
KALRN, CHORDC1, NEK8, KDR, RIOK1, TAOK3, GALK2, DDX54, KIF1B, VRK3, EIF2AK4, DDX43, KIF11, ABCB10, TGFBR2, DDX39B, PAPSS2, TARS2, DDX1, GMPS, MAT2A, ROCK2, PRKCH, RNASEL, EPHA3,
PTK2B, MOK, MAST4, ATP2B1, KIF27, PRKG2, TOR1B, PRKCQ, ABCC11, ALPK1, SGK3, PRKCB, GRK7, GSK3B, CSNK2A1, PFKFB4, DHX8, NEK7, PDIK1L, KATNAL1, ATP11B, ATP10A, DNAJA1, LIG3, NEK1,
NARS1, PAK4, WRNIP1, ERCC3, ULK2, ATP1A4, DDX59, PKDCC, TK2, KATNAL2, CAMK4, TRIO, STK35, CDK10, EPHB4, NSF, MYH3, INO80, DDX56, AK7, LYN, BLK, DHX38, CAMK1, EPHB1,
EP400, GART, MAK, WEE1, CCT8L1P, KSR2, SMARCA4, PRKAA2, ASS1, TIE1, TOR1A, BUB1, MYO9A, DHX15, PKN1, MAP3K11, EGFR, DDX49, DICER1, WRN, DDX18, HELZ, MTHFD1, HSPH1, AURKB,
LIMK2, HLTF, STK31, DARS1, MAPK12, TKFC, SRC, ABCC10, MAP2K3, DDX42, FANCM, ROS1, MAP3K4, STK33, DDX51, DALRD3, AFG1L, KIF22, EPHA8, TRIB3, NTRK2, FYN, DSTYK, KIF15, NRK,
MYO18B, HYOU1, BMPR2, ATP6V1B2, RFC5, STK39, MCM8, PSMC4, ABCA10, AK2, TTK, STKLD1, ERBB2, KIF18A, MAP3K15, CLK2, HSPE1, DDX3X, KIF17, PDPK1, DDX12P, MYH2, CDKL1, ATP2A2, CDK3,
KIF4B, CCT3, STK32A, FKBP4, KIFC3, FRK, ABCA13

Genes annotated directly: enables, IEA; ISS (17):
- ATP2A1 (ATPase sarcoplasmic/endoplasmic reticulum Ca2+ transporting 1)
- CAD (carbamoyl-phosphate synthetase 2, aspartate transcarbamylase, and dihydroorotase)
- CDC42BPB (CDC42 binding protein kinase beta)
- DDX25 (DEAD-box helicase 25)
- DHX36 (DEAH-box helicase 36)
- HSPA4L (heat shock protein family A (Hsp70) member 4 like)
- KIF14 (kinesin family member 14)
- MAST1 (microtubule associated serine/threonine kinase 1)
- MAST2 (microtubule associated serine/threonine kinase 2)
- MINK1 (misshapen like kinase 1)
- MVK (mevalonate kinase)
- NLK (nemo like kinase)
- TSSK2 (testis specific serine kinase 2)
- TSSK3 (testis specific serine kinase 3)
- WNK2 (WNK lysine deficient protein kinase 2)
- WNK3 (WNK lysine deficient protein kinase 3)
- WNK4 (WNK lysine deficient protein kinase 4)

Genes annotated directly: enables, ISS (8):
PRPS1L1, TRPV1, GUK1, RYR1, PAPOLA, PPIP5K1, KCNJ1, PRPS2

Genes annotated directly: enables, IEA; IBA (14):
ABCD2, ABCE1, ABCF2, ABCF3, AK6, HSP90AA2P, HSP90AB2P, HSP90AB3P, HSP90AB4P, HSP90B1, HSP90B2P, LIG4, RRM1, TRAP1

Shown not to apply (7):
- PEAK1 (pseudopodium enriched atypical kinase 1): enables, IDA PMID:24107129
- PRAG1 (PEAK1 related, kinase-activating pseudokinase 1): enables, ISS
- PTK7 (protein tyrosine kinase 7 (inactive)): enables, IDA PMID:24107129
- PXK (PX domain containing serine/threonine kinase like): enables, NAS PMID:16142408
- ROR1 (ROR family WNT receptor 1): enables, IDA PMID:24107129
- RYK (receptor like tyrosine kinase): enables, IDA PMID:24107129
- TRIB1 (tribbles pseudokinase 1): enables, TAS PMID:20410507

Complexes and other annotated entities (127):
- VPS4A/B complex: enables, NAS PMID:19278657
- TIM23 mitochondrial inner membrane pre-sequence translocase complex, TIM17B variant: enables, NAS PMID:10339406
- Sodium:potassium-exchanging ATPase complex, FXYD4 variant: enables, IDA PMID:21228272
- GBAF (SWI/SNF) ATP-dependent chromatin remodeling complex, ACTL6B-BICRAL-SMARCA2 variant: enables, NAS PMID:29374058
- ATP10B (ATPase phospholipid transporting 10B (putative))
- Phenylalanyl-tRNA synthetase complex: enables, IDA PMID:20223217
- ATP10D (ATPase phospholipid transporting 10D (putative)): enables, NAS PMID:12532265; IEA
- Granulocyte-macrophage colony-stimulating factor-receptor complex: enables, IDA PMID:18692472
- Ribonucleoside-diphosphate reductase RR1 complex, RRM2B variant: enables, IDA PMID:21336276
- Polybromo-associated SWI/SNF ATP-dependent chromatin remodeling complex, ACTL6A variant: enables, NAS PMID:10078207
- GBAF (SWI/SNF) ATP-dependent chromatin remodeling complex, ACTL6A-BICRA-SMARCA4 variant: enables, NAS PMID:29374058
- MBD3/NuRD nucleosome remodeling and deacetylase complex: enables, NAS PMID:9790534
- AMPK complex, alpha2-beta2-gamma3 variant: enables, IPI PMID:25412657
- GBAF (SWI/SNF) ATP-dependent chromatin remodeling complex, ACTL6A-BICRA-SMARCA2 variant: enables, NAS PMID:29374058
- Actin-related protein 2/3 complex, ARPC1B-ACTR3-ARPC5L variant: enables, IDA PMID:26655834
- DNA replication factor C complex, RAD17 variant: enables, IDA PMID:14624239
- Muscle cell-specific SWI/SNF ATP-dependent chromatin remodeling complex, ACTL6A-ARID1A-SMARCA2 variant: enables, NAS PMID:10078207
- Condensin II complex: enables, IDA PMID:17268547
- Muscle cell-specific SWI/SNF ATP-dependent chromatin remodeling complex, ACTL6B-ARID1B-SMARCA4 variant: enables, NAS PMID:10078207
- VCP-NSFL1C AAA ATPase complex: enables, NAS PMID:16601695
- ATP11A (ATPase phospholipid transporting 11A)
- R2T co-chaperone complex: enables, NAS PMID:29844425
- General transcription factor TFIIH complex: enables, NAS PMID:22572993
- SWI/SNF ATP-dependent chromatin remodeling complex, ACTL6B-ARID1B-SMARCA4 variant: enables, NAS PMID:10078207
- Phosphatidylinositol 3-kinase complex, class III, UVRAG variant: enables, IDA PMID:8999962
- Muscle cell-specific SWI/SNF ATP-dependent chromatin remodeling complex, ACTL6A-ARID1A-SMARCA4 variant: enables, NAS PMID:10078207
- Intron-binding complex: enables, IDA PMID:25599396
- AMPK complex, alpha2-beta2-gamma1 variant: enables, IDA PMID:29657085
- MRN double-strand break repair complex: enables, NAS PMID:31147924
- Ribonucleoside-diphosphate reductase RR1 complex, RRM2 variant: enables, IDA PMID:21336276
- NEDD8 E1 activating enzyme complex, NAE1-UBA3: enables, IDA PMID:17220875
- Polybromo-associated SWI/SNF ATP-dependent chromatin remodeling complex, ACTL6B variant: enables, NAS PMID:10078207
- MITOK-MITOSUR mitochondrial potassium channel complex: enables, IPI PMID:31435016
- VCP-NPL4-UFD1-FAF2 AAA ATPase complex: enables, NAS PMID:28819009
- Ku70:Ku80 complex: enables, NAS PMID:9362500
- ATP10A (ATPase phospholipid transporting 10A (putative))
- Methionine adenosyltransferase complex variant 1: enables, IDA PMID:25075345
- R2SP co-chaperone complex: enables, NAS PMID:29844425
- VCP-DERL3 AAA ATPase complex: enables, NAS PMID:16449189
- Neuron-specific SWI/SNF ATP-dependent chromatin remodeling complex, ARID1B-SMARCA4 variant: enables, NAS PMID:10078207
- Condensin I complex: enables, IDA PMID:17268547
- VCP-NPL4-UFD1-FAF1 AAA ATPase complex: enables, NAS PMID:28819009
- R2SD co-chaperone complex: enables, NAS PMID:29844425
- SWI/SNF ATP-dependent chromatin remodeling complex, ACTL6A-ARID1A-SMARCA2 variant: enables, NAS PMID:10078207
- ATP8B3 (ATPase phospholipid transporting 8B3)
- DNA replication factor C complex, RFC1 variant: enables, IDA PMID:9488738
- VCP-DERL2 AAA ATPase complex: enables, NAS PMID:16449189
- AMPK complex, alpha1-beta1-gamma1 variant: enables, IDA PMID:30478170
- Glutamate-cysteine ligase complex: enables, IDA PMID:9675072
- AMPK complex, alpha2-beta1-gamma1 variant: enables, IDA PMID:9693118
- Neural progenitor-specific SWI/SNF ATP-dependent chromatin remodeling complex, ARID1A-SMARCA4 variant: enables, NAS PMID:10078207
- Sodium:potassium-exchanging ATPase complex, FXYD1 variant: enables, NAS PMID:21228272
- ATP8A1 (ATPase phospholipid transporting 8A1)
- Brain-specific SWI/SNF ATP-dependent chromatin remodeling complex, ARID1A-SMARCA4 variant: enables, NAS PMID:10078207
- Muscle cell-specific SWI/SNF ATP-dependent chromatin remodeling complex, ACTL6B-ARID1A-SMARCA2 variant: enables, NAS PMID:10078207
- ASCC DNA alkylation repair complex: enables, NAS PMID:29997253
- VCP-NPL4-UFD1-UBXN1 AAA ATPase complex: enables, NAS PMID:33712450
- Interleukin-5 receptor-ligand complex: enables, NAS PMID:9516124
- SWI/SNF ATP-dependent chromatin remodeling complex, ACTL6A-ARID1B-SMARCA2 variant: enables, NAS PMID:10078207
- Cyclin-dependent protein kinase-activating kinase complex: enables, IDA PMID:23622515
- S-adenosylmethionine synthase, MAT2A-MAT2B variant: enables, IDA PMID:25075345
- AMPK complex, alpha1-beta2-gamma1 variant: enables, IPI PMID:25412657
- R2TP core co-chaperone complex: enables, NAS PMID:29662061
- GBAF (SWI/SNF) ATP-dependent chromatin remodeling complex, ACTL6B-BICRA-SMARCA4 variant: enables, NAS PMID:29374058
- Methylcrotonyl-CoA carboxylase complex: enables, IDA PMID:17360195
- Embryonic stem cell-specific SWI/SNF ATP-dependent chromatin remodeling complex: enables, NAS PMID:10078207
- Cyclin K-CDK12 complex: enables, IDA PMID:26597175
- GBAF (SWI/SNF) ATP-dependent chromatin remodeling complex, ACTL6A-BICRAL-SMARCA4 variant: enables, NAS PMID:29374058
- Muscle cell-specific SWI/SNF ATP-dependent chromatin remodeling complex, ACTL6B-ARID1B-SMARCA2 variant: enables, NAS PMID:10078207
- DNA mismatch repair MutSalpha complex: enables, IPI PMID:17531815
- DBF4-dependent CDC7 kinase complex: enables, IDA PMID:16899510
- NuRF chromatin remodeling complex: enables, IDA PMID:14609955
- Inward rectifying potassium channel complex, Kir6.2-SUR1: enables, IDA PMID:29286281
- SWI/SNF ATP-dependent chromatin remodeling complex, ACTL6B-ARID1A-SMARCA2 variant: enables, NAS PMID:10078207
- DAPK1 - calmodulin complex: enables, IDA PMID:10629061
- Actin-related protein 2/3 complex, ARPC1A-ACTR3-ARPC5L variant: enables, IDA PMID:26655834
- Neuron-specific SWI/SNF ATP-dependent chromatin remodeling complex, ARID1A-SMARCA2 variant: enables, NAS PMID:10078207
- Sodium:potassium-exchanging ATPase complex, FXYD2 variant: enables, IDA PMID:35803952
- SUMO activating enzyme complex, SAE1-UBA2: enables, IDA PMID:15660128
- Muscle cell-specific SWI/SNF ATP-dependent chromatin remodeling complex, ACTL6B-ARID1A-SMARCA4 variant: enables, NAS PMID:10078207
- Cyclin C-CDK8 complex: enables, IDA PMID:15009212
- ATP11C (ATPase phospholipid transporting 11C (ATP11C blood group))
- ALYREF (Aly/REF export factor): enables, NAS PMID:32517083
- Muscle cell-specific SWI/SNF ATP-dependent chromatin remodeling complex, ACTL6A-ARID1B-SMARCA2 variant: enables, NAS PMID:10078207
- TIM23 mitochondrial inner membrane pre-sequence translocase complex, TIM17A variant: enables, NAS PMID:10339406
- Neural progenitor-specific SWI/SNF ATP-dependent chromatin remodeling complex, ARID1A-SMARCA2 variant: enables, NAS PMID:10078207
- Muscle cell-specific SWI/SNF ATP-dependent chromatin remodeling complex, ACTL6A-ARID1B-SMARCA4 variant: enables, NAS PMID:10078207
- Mitochondrial endopeptidase ClpXP complex: enables, IDA PMID:15522782
- VCP-DERL1 AAA ATPase complex: enables, NAS PMID:37831771
- Actin-related protein 2/3 complex, ARPC1A-ACTR3-ARPC5 variant: enables, IDA PMID:26655834
- DNA mismatch repair MutSbeta complex: enables, IPI PMID:19228687
- RQT ribosome-associated quality control trigger complex: enables, NAS PMID:32099016
- Actin-related protein 2/3 complex, ARPC1B-ACTR3-ARPC5 variant: enables, IDA PMID:26655834
- Brain-specific SWI/SNF ATP-dependent chromatin remodeling complex, ARID1B-SMARCA4 variant: enables, NAS PMID:10078207
- Phosphatidylinositol 3-kinase complex, class III, ATG14 variant: enables, IDA PMID:8999962
- GBAF (SWI/SNF) ATP-dependent chromatin remodeling complex, ACTL6B-BICRA-SMARCA2 variant: enables, NAS PMID:29374058
- Brain-specific SWI/SNF ATP-dependent chromatin remodeling complex, ARID1B-SMARCA2 variant: enables, NAS PMID:10078207
- SWI/SNF ATP-dependent chromatin remodeling complex, ACTL6A-ARID1B-SMARCA4 variant: enables, NAS PMID:10078207
- ATP8B4 (ATPase phospholipid transporting 8B4 (putative))
- TGF-beta-1-TGFR complex: enables, IDA PMID:12065756
- Apoptosome: enables, IPI PMID:10206961
- Mitochondrial succinyl-CoA synthetase complex, ATP-specific variant: enables, NAS PMID:32627745
- Neuron-specific SWI/SNF ATP-dependent chromatin remodeling complex, ARID1B-SMARCA2 variant: enables, NAS PMID:10078207
- MBD2/NuRD nucleosome remodeling and deacetylase complex: enables, NAS PMID:9790534
- ATP8B2 (ATPase phospholipid transporting 8B2)
- Neuron-specific SWI/SNF ATP-dependent chromatin remodeling complex, ARID1A-SMARCA4 variant: enables, NAS PMID:10078207
- SWI/SNF ATP-dependent chromatin remodeling complex, ACTL6B-ARID1A-SMARCA4 variant: enables, NAS PMID:10078207
- GET complex: enables, NAS PMID:17382883
- ATP8A2 (ATPase phospholipid transporting 8A2)
- Neural progenitor-specific SWI/SNF ATP-dependent chromatin remodeling complex, ARID1B-SMARCA4 variant: enables, NAS PMID:10078207
- ATP8B1 (ATPase phospholipid transporting 8B1)
- ULK1-ATG13-RB1CC1-ATG101 autophagy initiation complex: enables, IDA PMID:19225151
- VCP-PLAA AAA ATPase complex: enables, NAS PMID:19887378
- Neural progenitor-specific SWI/SNF ATP-dependent chromatin remodeling complex, ARID1B-SMARCA2 variant: enables, NAS PMID:10078207
- VCP-NPL4-UFD1-UBXN7 AAA ATPase complex: enables, NAS PMID:39329031
- GBAF (SWI/SNF) ATP-dependent chromatin remodeling complex, ACTL6B-BICRAL-SMARCA4 variant: enables, NAS PMID:29374058
- GBAF (SWI/SNF) ATP-dependent chromatin remodeling complex, ACTL6A-BICRAL-SMARCA2 variant: enables, NAS PMID:29374058
- Exon junction core complex, MAGOH variant: enables, IDA PMID:16931718
- ATP11B (ATPase phospholipid transporting 11B (putative))
- Sodium:potassium-exchanging ATPase complex, FXYD3 variant: enables, ISS
- NuA4 histone acetyltransferase complex: enables, NAS PMID:14966270
- MutLalpha endonuclease complex: enables, IDA PMID:35189042
- Mitochondrial glutamyl-tRNA(Gln) amidotransferase complex: enables, IDA PMID:19805282
- Brain-specific SWI/SNF ATP-dependent chromatin remodeling complex, ARID1A-SMARCA2 variant: enables, NAS PMID:10078207
- SWI/SNF ATP-dependent chromatin remodeling complex, ACTL6B-ARID1B-SMARCA2 variant: enables, NAS PMID:10078207
- DNA-dependent protein kinase complex: enables, IDA PMID:28840859
- SWI/SNF ATP-dependent chromatin remodeling complex, ACTL6A-ARID1A-SMARCA4 variant: enables, NAS PMID:10078207

GO term: ATP binding
Binding to ATP, adenosine 5'-triphosphate, a universally important coenzyme and enzyme regulator.
Identifier: GO:0005524
Synonyms: Mg-ATP binding; MgATP binding
Parent terms: is a adenyl ribonucleotide binding; is a purine ribonucleoside triphosphate binding; is a anion binding
